# Mucocutaneous Lymph Node Syndrome

Organism: Homo sapiens
Source: Harmonizome dataset DisGeNET Gene-Disease Associations
Set type: disease
Association: gene-disease associations curated from genetic association studies
Measurement: genetic association by data aggregation from genome-wide association and other genetic association studies

Genes (336):
ABCC11 ABCC4 ABCC8 ABHD16A ABO ACE ACHE ADA ADA2 ADAMTS13 ADM AGER AGT AGTR1 AIF1 AIM2 AKT1 ALB AMACR ANGPT1 ANGPT2 ANP32B APOB AQP1 ATP5MF
ATP5MF-PTCD1 ATP6AP2 BECN1 BLK BPTF BTNL2 BUD31 C1QTNF1 CACNB2 CASP3 CASP4 CAT CCL17 CCL2 CCL3L1 CCL4 CCL4L1 CCL4L2 CCL5 CCN2 CCR2 CCR3 CCR5 CD14 CD177
CD209 CD24 CD40 CD40LG CD68 CD84 CDH22 CEACAM5 CENPU CERS6 CHI3L1 CLEC6A CLEC7A COL11A2 COPB2 CRP CSF3 CTLA4 CTNNB1 CXCL2 CXCL8 CYP2C9 CYP2E1 DAB1 EBF2
ELAVL2 ELN EPHB2 ERBB2 ESR1 FBLIM1 FCER2 FCGR2A FCGR2B FCGR3B FCMR FCN1 FGF21 FGF23 FHAD1 FLT1 FOXP3 FUT1 GAPDH GATA3 GCA GGCT GLB1 GLS GOPC
GORASP1 GPT GRIN3A GSDMD GZMB HAMP HGF HIF1A HLA-A HLA-B HLA-C HLA-DOA HLA-DOB HLA-DPB1 HLA-DQA1 HLA-DQB2 HLA-DRB1 HLA-E HLA-G HMGB1 HMOX1 HP HSD11B2 HSPA14 HSPA5
HSPD1 ICAM1 IFNG IGF1R IL10 IL12B IL15 IL17A IL17D IL18 IL1A IL1B IL1R1 IL1RAP IL1RN IL2 IL21 IL22 IL23A IL27 IL2RA IL31 IL4 IL6 IL6ST
IL7 INSR IRF8 ISG20 ITPKC ITPR3 JAG1 KAT2A KCNN2 KDR KIR2DL2 KIR2DS2 KIR3DL2 KLRC1 KLRC4-KLRK1 KLRK1 LCE3B LCE3C LDHA LDLRAD3 LILRB4 LRG1 LTA MAP2K7 MAP7
MAPK1 MAPK14 MAPK3 MBL2 MDGA1 MED30 MEFV MESP2 MIA MICB MIF MMP11 MMP12 MMP13 MMP2 MMP3 MMP9 MPO MT-CO2 MYDGF MYO5B NAALADL2 NCAM1 NCOA1 NEBL
NECTIN1 NFATC1 NFATC2 NGF NLRC4 NLRP1 NLRP12 NLRP14 NLRP3 NLRX1 NMNAT2 NOD1 NOS2 NOTCH4 NR1I2 NR3C1 NR4A2 OLR1 OR10A4 ORAI1 OTX2 P2RY12 PBK PDCD1 PDE2A
PEAR1 PECAM1 PELI1 PGK1 PHLPP1 PLA2G7 PLCB1 PLCB4 POSTN POT1 PPARD PPARG PREX1 PRF1 PRRC2A PTCD1 PTGS2 PTX3 PYCARD RBM45 RELA RETN RPL17 RPL17-C18orf32 S100A12
S100A8 S100A9 SAG SAMD9L SCN3A SDC1 SELE SELP SEMA3B SEMA6A SEPTIN7 SERPINA1 SERPINE1 SETBP1 SFXN1 SGCD SIX1 SLC11A1 SLC35F5 SLC8A1 SMAD1 SMAD3 SMAD5 SMAD6 SMAD7
SNCA SOCS3 SP140 SPAG9 SPATA2 SRC ST6GAL1 STAT1 STOML1 STS SUCO SULT1A1 SYT1 SYTL1 TAC1 TBXA2R TECRL TET2 TFRC TGFB1 TGFB2 TGFBR2 THBD TIFAB TIMP1
TIMP2 TIMP4 TLR1 TLR2 TLR4 TLR6 TNC TNF TNFAIP3 TNFRSF1A TNFRSF4 TNFSF13 TNFSF13B TNFSF4 TP53 TPH2 TRIP10 TUBA3C TYK2 UCP2 ULBP1 UTS2 VCAM1 VDR VEGFA
VEGFC VEGFD VKORC1 VPS51 VWF WDR1 WNK1 ZBP1 ZEB1 ZNF618 ZSCAN25

Link: https://www.disgenet.org/browser/0/1/0/C0026691
